PMC3343650 F5
Homo sapiens, Enrichr library PFOCR Pathways 2023

Study: PMC3343650
Set type: genes read from a pathway figure of a published paper
Resource: https://pfocr.wikipathways.org/

Genes (27):
- CDKN2A (cyclin dependent kinase inhibitor 2A)
- MET (MET proto-oncogene, receptor tyrosine kinase)
- ERBB4 (erb-b2 receptor tyrosine kinase 4)
- PIK3CB (phosphatidylinositol-4,5-bisphosphate 3-kinase catalytic subunit beta)
- CDK6 (cyclin dependent kinase 6)
- AR (androgen receptor)
- TES (testin LIM domain protein)
- FLNA (filamin A)
- NCOA2 (nuclear receptor coactivator 2)
- IRS1 (insulin receptor substrate 1)
- SHC1 (SHC adaptor protein 1)
- TGFB3 (transforming growth factor beta 3)
- ERG (ETS transcription factor ERG)
- NR4A3 (nuclear receptor subfamily 4 group A member 3)
- EGF (epidermal growth factor)
- ETV1 (ETS variant transcription factor 1)
- PIK3C2G (phosphatidylinositol-4-phosphate 3-kinase catalytic subunit type 2 gamma)
- CDKN2C (cyclin dependent kinase inhibitor 2C)
- RB1 (RB transcriptional corepressor 1)
- GNRH1 (gonadotropin releasing hormone 1)
- CYP17A1 (cytochrome P450 family 17 subfamily A member 1)
- NTRK1 (neurotrophic receptor tyrosine kinase 1)
- CDC25C (cell division cycle 25C)
- BIRC5 (baculoviral IAP repeat containing 5)
- SKP2 (S-phase kinase associated protein 2)
- CDKN1B (cyclin dependent kinase inhibitor 1B)
- ACP3 (acid phosphatase 3)
